Organism: Xenopus tropicalis
Source: Alliance of Genome Resources disease annotations
Evidence codes: IEA electronic annotation

Associated genes (2):
- itga6 (integrin subunit alpha 6): implicated via orthology, IEA based on ITGA6 (Hsa)
- itgb4 (integrin subunit beta 4): implicated via orthology, IEA based on ITGB4 (Hsa), Itgb4 (Mmu)

Disease: junctional epidermolysis bullosa with pyloric atresia
A junctional epidermolysis bullosa characterized by generalized blistering at birth with congenital atresia of the pylorus and rarely of other portions of the gastrointestinal tract and that has material basis in mutations in the ITGB4 or ITGA6 genes.
Identifier: DOID:0060733
Synonyms: aplasia cutis congenita with gastrointestinal atresia; Carmi syndrome; EB-PA; EB-PA-ACC; epidermolysis bullosa junctionalis with pyloric atresia; epidermolysis bullosa with pyloric atresia
Parent terms: is a autosomal recessive disease; is a ectodermal dysplasia; is a junctional epidermolysis bullosa
